Relations of Homo sapiens LRRC3B in MSigDB transcription factor motif sets, through Pathway Commons

LRRC3B has its expression controlled by FOXJ1; FOXO4; JUN; LEF1; MAZ; MYOD1; RXRB.